peroxisome biogenesis disorder 6B
Homo sapiens, Rat Genome Database disease ontology annotations

A peroxisomal biogenesis disorder that is characterized by the overlapping phenotypes of neonatal adrenoleukodystrophy and infantile Refsum disease and that has material basis in compound heterozygous mutation in the PEX10 gene on chromosome 1p36.

Identifier: DOID:0081435
Synonyms: PBD6B
Parent terms: is a autosomal recessive disease; is a peroxisomal biogenesis disorder
Evidence codes: IAGP association of genotype and phenotype

Genes annotated directly (1):
- PEX10 (peroxisomal biogenesis factor 10): IAGP from ClinVar; IAGP from OMIM; IAGP from ClinVar PMID:10527683; 5 more
